Organism: Drosophila melanogaster
Source: Gene Ontology annotations
Aspect: biological process
Evidence codes: IBA biological aspect of ancestor; IDA direct assay; IEA electronic annotation; IEP expression pattern; IGI genetic interaction; IMP mutant phenotype; IPI physical interaction; ISS sequence or structural similarity; TAS traceable author statement

Genes annotated directly (140):
- 14-3-3epsilon (14-3-3epsilon): involved in, IMP PMID:22500634
- Abl (Abl tyrosine kinase): involved in, IMP PMID:10798396; IGI with robo1 PMID:10892742; IMP PMID:10892742; IMP PMID:12781136; 3 more
- acj6 (abnormal chemosensory jump 6): involved in, IMP PMID:15247920
- Acsl (Acyl-CoA synthetase long-chain): involved in, IMP PMID:19617635
- Alk (Anaplastic lymphoma kinase): involved in, IMP PMID:17350579
- ap (apterous): involved in, IMP PMID:10751171
- babo (baboon): involved in, IMP PMID:17119021
- beat-Ia (beaten path Ia): involved in, IGI with SoxN PMID:16979619
- beat-Ic (beaten path Ic): involved in, IMP PMID:11714679
- beta-Spec (beta Spectrin): involved in, IMP PMID:9895324
- betaTub60D (beta-Tubulin at 60D): involved in, IMP PMID:10790333
- bif (bifocal): involved in, IMP PMID:16280124
- bsk (basket): involved in, IDA PMID:25160612
- bur (burgundy): involved in, IMP PMID:16322525
- CadN (Cadherin-N): involved in, IMP PMID:19766621; IGI with uzip PMID:21117153; IMP PMID:21835342; IEA
- caps (capricious): involved in, IMP PMID:11677048
- Cdc42 (Cell division cycle 42): involved in, IMP PMID:11880508; IMP PMID:12453459
- chb (chromosome bows): involved in, IMP PMID:15207236
- Chi (Chip): involved in, IMP PMID:10751171
- ckn (caskin): involved in, IMP PMID:21430143
- comm (commissureless): involved in, IMP PMID:10102267; TAS PMID:11697879; IMP PMID:12165468; TAS PMID:15018941; 3 more
- Cyfip (Cytoplasmic FMR1 interacting protein): involved in, IMP PMID:12818175; IBA
- D (Dichaete): involved in, IMP PMID:22648855
- DAAM (Dishevelled Associated Activator of Morphogenesis): involved in, IMP PMID:26180192
- dac (dachshund): involved in, IMP PMID:15818552
- daw (dawdle): involved in, IMP PMID:17119021; IMP PMID:17119022
- Dbx (Dbx): involved in, IMP PMID:19710170
- Dg (Dystroglycan): involved in, IGI with dock PMID:17215867; IBA
- DIP2 (DISCO Interacting Protein 2): involved in, IMP PMID:27908785; IMP PMID:28396149
- dlp (dally-like): involved in, IMP PMID:15886101; IGI with Sdc PMID:19574454
- dnt (doughnut on 2): involved in, IMP PMID:9858720; IEA
- dock (dreadlocks): involved in, IGI with Dscam1 PMID:10892653; IMP PMID:12040052; IMP PMID:21430143
- drl (derailed): involved in, IMP PMID:17934456; TAS PMID:20004982; IMP PMID:7603568; IEA
- Dscam1 (Down syndrome cell adhesion molecule 1): involved in, IGI with dock PMID:10892653; IMP PMID:10892653; IMP PMID:11856530; IMP PMID:15339666; 3 more
- E(z) (Enhancer of zeste): involved in, IMP PMID:16495309
- egh (egghead): involved in, IMP PMID:16979554
- en (engrailed): involved in, IMP PMID:16467357
- ena (enabled): involved in, IMP PMID:10069336; IGI with robo1 PMID:10892742; IBA
- Ephrin (ephrin): involved in, IMP PMID:12183373; IMP PMID:16613832; IBA
- eya (eyes absent): involved in, IGI with Abl PMID:19217428
- Fas1 (Fasciclin 1): involved in, IGI with Abl PMID:2406026
- Fas3 (Fasciclin 3): involved in, IEP PMID:2509076
- FER (FER tyrosine kinase): involved in, IMP PMID:16831834
- Fmr1 (Fragile X messenger ribonucleoprotein 1): involved in, IMP PMID:12086643; IGI with Cyfip PMID:12818175; IMP PMID:12818175; IMP PMID:23666178
- fog (folded gastrulation): involved in, IMP PMID:17560973
- fra (frazzled): involved in, IMP PMID:12592406; TAS PMID:15018941; IGI with robo1 PMID:16341212; IMP PMID:18003737; 4 more
- gogo (golden goal): involved in, IMP PMID:18341990
- gt (giant): involved in, IMP PMID:20816678
- Gyc76C (Guanylyl cyclase at 76C): involved in, IGI with PlexA PMID:24284209
- hep (hemipterous): involved in, IDA PMID:25160612
- Hr51 (Hormone receptor 51): involved in, IMP PMID:20027309
- Hsc70-4 (Heat shock protein 70 cognate 4): involved in, IMP PMID:9056770
- hts (hu li tai shao): involved in, IMP PMID:21128303
- if (inflated): involved in, IMP PMID:12040052
- InR (Insulin-like receptor): involved in, IMP PMID:12702880
- jeb (jelly belly): involved in, IMP PMID:17350579
- jing (jing): involved in, IMP PMID:16648585
- kis (kismet): involved in, IMP PMID:20716578
- Kr (Kruppel): involved in, IMP PMID:11677048
- kuz (kuzbanian): involved in, IMP PMID:20570941
- LanA (Laminin A): involved in, IMP PMID:12040052; IBA
- Lar (Leukocyte-antigen-related-like): involved in, IMP PMID:19766621; IMP PMID:19889974; IMP PMID:8598047
- Liprin-alpha (Liprin-alpha): involved in, IMP PMID:19766621
- lola (longitudinals lacking): involved in, IMP PMID:11880341; IGI with SoxN PMID:16979619; IMP PMID:8050351
- Mau2 (Mau2 sister chromatid cohesion factor): involved in, ISS PMID:15539489
- meigo (medial glomeruli): involved in, IMP PMID:23624514
- mew (multiple edematous wings): involved in, IMP PMID:12040052
- Mical (Molecule interacting with CasL): involved in, IMP PMID:12110185; TAS PMID:12367632; IMP PMID:14976319; IMP PMID:20148037; 1 more
- mid (midline): involved in, IMP PMID:19451216
- msps (mini spindles): involved in, IMP PMID:20498300
- mud (mushroom body defect): involved in, IGI with fra PMID:26893348; IGI with NetA, NetB PMID:26893348
- mys (myospheroid): involved in, IMP PMID:12040052
- N (Notch): involved in, IMP PMID:12781136; IEA
- Nedd4 (Nedd4): involved in, IMP PMID:12165468
- nerfin-1 (nervous fingers 1): involved in, IMP PMID:15617679
- NetA (Netrin-A): involved in, TAS PMID:10908592; IGI with NetB PMID:16429137; IGI with unc-5 PMID:16429137
- NetB (Netrin-B): involved in, TAS PMID:10908592; IGI with NetA PMID:16429137; IGI with unc-5 PMID:16429137
- Nf-YC (Nuclear factor Y-box C): involved in, IMP PMID:18978774
- NiPp1 (Nuclear inhibitor of Protein phosphatase 1): involved in, IMP PMID:16280124; IBA
- Nrt (Neurotactin): involved in, IMP PMID:9491984
- nvy (nervy): involved in, IMP PMID:14976319
- otk (off-track): involved in, IGI with Sema1a PMID:11604138; IGI with PlexA PMID:11604138; IMP PMID:11604138; IMP PMID:15456725; 1 more
- Pak (p21-activated kinase): involved in, IMP PMID:10399914; IPI with dock PMID:10399914; IGI with Dscam1 PMID:10892653; IEA
- pdm3 (pou domain motif 3): involved in, IMP PMID:22190420
- Pka-R2 (Protein kinase, cAMP-dependent, regulatory subunit type 2): involved in, IMP PMID:14976319
- PlexA (Plexin A): involved in, IMP PMID:14976319
- PlexB (Plexin B): involved in, IGI with Rac1 PMID:11604137; IMP PMID:11604137; IDA PMID:16672342
- pod1 (pod1 coronin): involved in, IMP PMID:12948445
- Pp1-87B (Protein phosphatase 1 at 87B): involved in, IMP PMID:16280124
- pros (prospero): involved in, IMP PMID:18978774
- ptc (patched): involved in, IMP PMID:15754211
- Ptp10D (Protein tyrosine phosphatase 10D): involved in, IGI with sas PMID:23764287; IGI with Ptp69D PMID:23764287; IPI with sas PMID:23764287; IBA
- Ptp52F (Protein tyrosine phosphatase 52F): involved in, IGI with Lar PMID:11684671; IMP PMID:11684671; IMP PMID:17560973
- Ptp61F (Protein tyrosine phosphatase 61F): involved in, IPI with dock PMID:8663600
- Ptp69D (Protein tyrosine phosphatase 69D): involved in, IGI with sas PMID:23764287; IGI with Ptp10D PMID:23764287
- put (punt): involved in, IMP PMID:17119021; IMP PMID:17119022
- Rab6 (Rab6): involved in, IMP PMID:21835342
- Rac1 (Rac1): involved in, IMP PMID:12453459; IGI with Cyfip PMID:12818175; IMP PMID:12818175; IGI with sli PMID:14527437; 1 more
- ras (raspberry): involved in, IMP PMID:16322525
- retn (retained): involved in, IMP PMID:15576402
- Rho1 (Rho1): involved in, IMP PMID:12453459
- RhoGAP93B (Rho GTPase activating protein at 93B): involved in, IGI with robo1 PMID:15342493; IMP PMID:15342493; IMP PMID:15755809
- RhoGEF64C (Rho guanine nucleotide exchange factor at 64C): involved in, IMP PMID:11756465
- Rich (RIC1 homolog): involved in, IMP PMID:21835342; IBA
- robo1 (roundabout 1): involved in, IMP PMID:10102267; IMP PMID:12040052; IMP PMID:12592406; IMP PMID:16341212; 4 more
- robo2 (roundabout 2): involved in, IMP PMID:11163264; IMP PMID:11163265; IMP PMID:15056612; IEA
- robo3 (roundabout 3): involved in, IMP PMID:11163265; IMP PMID:15056612
- run (runt): involved in, IMP PMID:12118258
- sas (stranded at second): involved in, IMP PMID:23764287
- sbb (scribbler): involved in, IMP PMID:10811916; IMP PMID:12118258
- scb (scab): involved in, IMP PMID:12040052
- Sdc (Syndecan): involved in, IMP PMID:14761655; IMP PMID:15043815; IMP PMID:15886101; IMP PMID:19574454
- Sec15 (Secretory 15): involved in, IMP PMID:15848801
- SelR (Selenoprotein R): involved in, IMP PMID:24212093
- Sema1a (Semaphorin 1a): involved in, IMP PMID:12436113; IMP PMID:14976319; IMP PMID:16611816; IDA PMID:16672342; 2 more
- Sema2a (Semaphorin 2a): involved in, IMP PMID:7758117; IBA
- sens (senseless): involved in, IMP PMID:18978774
- sli (slit): involved in, IMP PMID:10102267; IGI with robo1 PMID:11404414; IMP PMID:11404414; IPI with robo1 PMID:11404414; 4 more
- sm (smooth): involved in, IMP PMID:15676023
- Smox (Smad on X): involved in, IMP PMID:17119022
- SoxN (SoxNeuro): involved in, IMP PMID:16979619
- spen (split ends): involved in, IMP PMID:10704397
- Src42A (Src oncogene at 42A): involved in, IMP PMID:23283343
- Src64B (Src oncogene at 64B): involved in, IMP PMID:23283343; IEA
- stan (starry night): involved in, IMP PMID:17350579; IMP PMID:18400160; IEA
- tap (target of Poxn): involved in, IMP PMID:27385016
- Tig (Tiggrin): involved in, IMP PMID:12040052
- tok (tolkin): involved in, IMP PMID:17119021
- Toll-7 (Toll-7): involved in, IMP PMID:25741726
- Trim9 (Tripartite motif containing 9): involved in, IMP PMID:21338947; IBA
- trio (trio): involved in, IGI with Lar PMID:10798395; IGI with Rac1 PMID:10798395; IMP PMID:10798395; IGI with Abl PMID:10798396; 2 more
- tup (tailup): involved in, IMP PMID:9115734
- tutl (turtle): involved in, IMP PMID:19686588; IBA
- Unc-115a (Uncoordinated 115a): involved in, IMP PMID:17505850
- unc-5 (unc-5): involved in, IGI with NetB PMID:11719202; IMP PMID:11719202; IGI with NetA PMID:16429137; IGI with NetB PMID:16429137; 1 more
- uzip (unzipped): involved in, IGI with Wnt5 PMID:21117153; IGI with CadN PMID:21117153; IMP PMID:21117153
- Vav (Vav guanine nucleotide exchange factor): involved in, IMP PMID:15950967; IMP PMID:20147552
- velo (veloren): involved in, IMP PMID:22699913
- Wnt5 (Wnt oncogene analog 5): involved in, IGI with drl PMID:12660735; IMP PMID:12660735; IMP PMID:17934456; IGI with uzip PMID:21117153
- XNP (XNP): involved in, IMP PMID:16648585

Genes annotated directly: involved in, IBA (24):
- Fas2 (Fasciclin 2)
- CG42327 (uncharacterized protein)
- LanB1 (LanB1)
- Bsg (Basigin)
- Dscam2 (Down syndrome cell adhesion molecule 2)
- otk2 (off-track2)
- LanB2 (Laminin B2)
- Sema1b (Semaphorin 1b)
- Sema2b (Semaphorin 2b)
- Ptp4E (Protein tyrosine phosphatase 4E)
- hiw (highwire)
- Ten-m (Tenascin major)
- ihog (interference hedgehog)
- Ten-a (Tenascin accessory)
- Toll-6 (Toll-6)
- Dscam3 (Down syndrome cell adhesion molecule 3)
- bdl (borderless)
- Dscam4 (Down syndrome cell adhesion molecule 4)
- boi (brother of ihog)
- ImpL2 (Ecdysone-inducible gene L2)
- Cont (Contactin)
- Sema5c (Semaphorin 5c)
- wb (wing blister)
- Cdk5alpha (Cdk5 activator-like protein)

Genes annotated directly: involved in, IEA (9):
CG13506, CG34353, CG7166, comm2, comm3, klg, trol, wrapper, zfh1

Further genes annotated to more specific terms (76):
Lim3, chif, Mp, dsx, cher, Ptpmeg, dysc, Lis-1, dsh, Glt, psidin, conv, CG6867, CadN2, beat-IIIa, Dab, Oli, dally, grn, Mmp2, RhoGAP100F, Galphaq, side, Nrk, shot,
RhoL, fend, sad, Sulf1, Nrg, ko, spz, Cdk5, beat-Ib, vvl, fz2, Ptp99A, smo, Lsp2, peb, CdGAPr, Mtl, fru, beat-IIIc, kermit, beat-IIIb, wgn, Cam, erm, eIF2beta,
Rac2, ab, capt, trn, Drl-2, NT1, gcm, alpha-Spec, Sac1, SCAR, mirr, Tace, kra, Dad, Wnt4, DIP-gamma, for, Moe, Med, Sos, eve, Abi, dpr11, haf, spz5,
jbug

GO term: axon guidance
The chemotaxis process that directs the migration of an axon growth cone to a specific target site in response to a combination of attractive and repulsive cues.
Identifier: GO:0007411
Synonyms: axon pathfinding
Parent terms: is a neuron projection guidance; part of axonogenesis
Child terms with annotated genes: motor neuron axon guidance (68); axon choice point recognition (28); retinal ganglion cell axon guidance (12); axon extension involved in axon guidance (7); chemorepulsion of axon (3); olfactory bulb axon guidance (3); commissural neuron axon guidance (2); photoreceptor cell axon guidance (34); sensory neuron axon guidance (5)
